Organism: Homo sapiens
Source: MSigDB 2026.2.Hs, Human Phenotype Ontology

Members (65):
- ADGRG1 (adhesion G protein-coupled receptor G1)
- ADGRV1 (adhesion G protein-coupled receptor V1)
- AKT3 (AKT serine/threonine kinase 3)
- ARHGAP31 (Rho GTPase activating protein 31)
- ASNS (asparagine synthetase (glutamine-hydrolyzing))
- ASPM (assembly factor for spindle microtubules)
- ATP6V0A1 (ATPase H+ transporting V0 subunit a1)
- B4GAT1 (beta-1,4-glucuronyltransferase 1)
- CNTNAP2 (contactin associated protein 2)
- COL3A1 (collagen type III alpha 1 chain)
- COL4A1 (collagen type IV alpha 1 chain)
- COPB2 (coat protein complex I subunit beta 2)
- CPA6 (carboxypeptidase A6)
- CUL4B (cullin 4B)
- DDX3X (DEAD-box helicase 3 X-linked)
- DEPDC5 (DEP domain containing 5, GATOR1 subcomplex subunit)
- DLL1 (delta like canonical Notch ligand 1)
- DOT1L (DOT1 like histone lysine methyltransferase)
- DYNC1H1 (dynein cytoplasmic 1 heavy chain 1)
- FGF13 (fibroblast growth factor 13)
- FGFR1 (fibroblast growth factor receptor 1)
- FIG4 (FIG4 phosphoinositide 5-phosphatase)
- FRYL (FRY like transcription coactivator)
- GABRD (gamma-aminobutyric acid type A receptor subunit delta)
- GABRG2 (gamma-aminobutyric acid type A receptor subunit gamma2)
- GPSM2 (G protein signaling modulator 2)
- HCN1 (hyperpolarization activated cyclic nucleotide gated potassium channel 1)
- HSD17B4 (hydroxysteroid 17-beta dehydrogenase 4)
- IFNG (interferon gamma)
- KIF2A (kinesin family member 2A)
- KIF5C (kinesin family member 5C)
- MTOR (mechanistic target of rapamycin kinase)
- NEDD4L (NEDD4 like E3 ubiquitin protein ligase)
- NPRL2 (NPR2 like, GATOR1 complex subunit)
- NPRL3 (NPR3 like, GATOR1 complex subunit)
- NUP133 (nucleoporin 133)
- PIK3CA (phosphatidylinositol-4,5-bisphosphate 3-kinase catalytic subunit alpha)
- POMT1 (protein O-mannosyltransferase 1)
- PRRT2 (proline rich transmembrane protein 2)
- RNU4-2 (RNA, U4 small nuclear 2)
- RTTN (rotatin)
- SCN1A (sodium voltage-gated channel alpha subunit 1)
- SCN1B (sodium voltage-gated channel beta subunit 1)
- SCN2A (sodium voltage-gated channel alpha subunit 2)
- SCN3A (sodium voltage-gated channel alpha subunit 3)
- SCN9A (sodium voltage-gated channel alpha subunit 9)
- SCO2 (synthesis of cytochrome C oxidase 2)
- SIN3A (SIN3 transcription regulator family member A)
- SIN3B (SIN3 transcription regulator family member B)
- SLC12A2 (solute carrier family 12 member 2)
- SLC32A1 (solute carrier family 32 member 1)
- SLC35A2 (solute carrier family 35 member A2)
- SNAP29 (synaptosome associated protein 29)
- SNAPIN (SNAP associated protein)
- STX1B (syntaxin 1B)
- TRA2B (transformer 2 beta homolog)
- TSC1 (TSC complex subunit 1)
- TSC2 (TSC complex subunit 2)
- TUBB (tubulin beta class I)
- TUBB2A (tubulin beta 2A class IIa)
- TUBB2B (tubulin beta 2B class IIb)
- TUBB3 (tubulin beta 3 class III)
- UPB1 (beta-ureidopropionase 1)
- VPS37A (VPS37A subunit of ESCRT-I)
- YY1 (YY1 transcription factor)

Set: HP_CORTICAL_DYSPLASIA
Cortical dysplasia. The presence of developmental dysplasia of the cerebral cortex. [https://orcid.org/0000-0002-0736-9199]
Exact source: HP:0002539
